Set: SLC35B4
Species: Homo sapiens
Database: Harmonizome dataset Pathway Commons Protein-Protein Interactions
Description: solute carrier family 35 (UDP-xylose/UDP-N-acetylglucosamine transporter), member B4. Glycosyltransferases, such as SLC35B4, transport nucleotide sugars from the cytoplasm where they are synthesized, to the Golgi apparatus where they are utilized in the synthesis of glycoproteins, glycolipids, and proteoglycans (Ashikov et al., 2005 [PubMed 15911612]).[supplied by OMIM, Mar 2008] (NCBI Entrez Gene Database, 84912)
Link: http://www.ncbi.nlm.nih.gov/gene/84912
Set type: interacting protein
Association: protein-protein associations from low-throughput or high-throughput protein-protein interaction data
Measurement: association by data aggregation

Genes (1):
- HNF4A (hepatocyte nuclear factor 4 alpha)
